Organism: Homo sapiens
Source: Gene Ontology annotations
Aspect: molecular function
Evidence codes: IBA biological aspect of ancestor; IDA direct assay; IEA electronic annotation

Genes annotated directly (2):
- CARNMT1 (carnosine N-methyltransferase 1): enables, IDA PMID:37612136; IDA PMID:39198440; IDA PMID:40473212; IEA
- METTL9 (methyltransferase 9, His-X-His N1(pi)-histidine): enables, IDA (has input ARMC6; has input DNAJB12; has input SLC39A5; has input SLC39A7; negatively regulates zinc ion binding) PMID:33563959; IDA (has input S100A9) PMID:34562450; IDA (has input S100A9) PMID:37015930; IDA (has input SLC39A5) PMID:37015930; 3 more

GO term: protein-L-histidine N-pros-methyltransferase activity
Catalysis of the reaction: L-histidyl-[protein] + S-adenosyl-L-methionine = N(pros)-methyl-L-histidyl-[protein] + S-adenosyl-L-homocysteine.
Identifier: GO:0106370
Parent terms: is a N-methyltransferase activity; is a protein methyltransferase activity; is a S-adenosylmethionine-dependent methyltransferase activity
